Organism: Homo sapiens
Source: Harmonizome dataset GO Molecular Function Annotations 2023
Set type: molecular function
Association: gene-molecular function associations from curated gene annotations
Measurement: association by literature curation

Genes (97):
- HMGB2 (high mobility group box 2)
- JCHAIN (joining chain of multimeric IgA and IgM)
- HMCES (5-hydroxymethylcytosine binding, ES cell specific)
- ERCC4 (ERCC excision repair 4, endonuclease catalytic subunit)
- DDX11 (DEAD/H-box helicase 11)
- PCBP2 (poly(rC) binding protein 2)
- TWNK (twinkle mtDNA helicase)
- MSH3 (mutS homolog 3)
- RNF138 (ring finger protein 138)
- CTC1 (CST telomere replication complex component 1)
- PCBP1 (poly(rC) binding protein 1)
- WBP11 (WW domain binding protein 11)
- LONP1 (lon peptidase 1, mitochondrial)
- NUCKS1 (nuclear casein kinase and cyclin dependent kinase substrate 1)
- DHX9 (DExH-box helicase 9)
- REXO4 (RNA exonuclease 4)
- NEIL3 (nei like DNA glycosylase 3)
- FUBP3 (far upstream element binding protein 3)
- TDP1 (tyrosyl-DNA phosphodiesterase 1)
- POLR3C (RNA polymerase III subunit C)
- TREX1 (three prime repair exonuclease 1)
- HMGB1 (high mobility group box 1)
- FAM111A (FAM111 trypsin like peptidase A)
- RAD23A (RAD23 nucleotide excision repair protein A)
- PMS2 (PMS1 homolog 2, mismatch repair system component)
- SMC6 (structural maintenance of chromosomes 6)
- XPC (XPC complex subunit, DNA damage recognition and repair factor)
- IGHMBP2 (immunoglobulin mu DNA binding protein 2)
- BRCA2 (BRCA2 DNA repair associated)
- RECQL4 (RecQ like helicase 4)
- WDR48 (WD repeat domain 48)
- MMS22L (MMS22 like, DNA repair protein)
- SSBP1 (single stranded DNA binding protein 1)
- HSPD1 (heat shock protein family D (Hsp60) member 1)
- MCM4 (minichromosome maintenance complex component 4)
- RPA1 (replication protein A1)
- PURB (purine rich element binding protein B)
- DHX36 (DEAH-box helicase 36)
- SUB1 (SUB1 regulator of transcription)
- TOP3A (DNA topoisomerase III alpha)
- RBMS1 (RNA binding motif single stranded interacting protein 1)
- ERCC5 (ERCC excision repair 5, endonuclease)
- POT1 (protection of telomeres 1)
- RAD51 (RAD51 recombinase)
- HNRNPU (heterogeneous nuclear ribonucleoprotein U)
- NABP2 (nucleic acid binding protein 2)
- HROB (homologous recombination factor with OB-fold)
- MCM10 (minichromosome maintenance 10 replication initiation factor)
- SSBP2 (single stranded DNA binding protein 2)
- MCM3 (minichromosome maintenance complex component 3)
- MCM6 (minichromosome maintenance complex component 6)
- FBH1 (F-box DNA helicase 1)
- POLR2H (RNA polymerase II, I and III subunit H)
- PURA (purine rich element binding protein A)
- MLH1 (mutL homolog 1)
- POU4F1 (POU class 4 homeobox 1)
- STON1 (stonin 1)
- HNRNPA1 (heterogeneous nuclear ribonucleoprotein A1)
- POLR2G (RNA polymerase II subunit G)
- TDP2 (tyrosyl-DNA phosphodiesterase 2)
- RAD52 (RAD52 DNA repair protein)
- BLM (BLM RecQ like helicase)
- MCM5 (minichromosome maintenance complex component 5)
- APTX (aprataxin)
- MCM8 (minichromosome maintenance 8 homologous recombination repair factor)
- TOP1 (DNA topoisomerase I)
- MCM2 (minichromosome maintenance complex component 2)
- SMC5 (structural maintenance of chromosomes 5)
- DMC1 (DNA meiotic recombinase 1)
- ERCC1 (ERCC excision repair 1, endonuclease non-catalytic subunit)
- RAD51D (RAD51 paralog D)
- RADX (RPA1 related single stranded DNA binding protein, X-linked)
- MSH2 (mutS homolog 2)
- SWSAP1 (SWIM-type zinc finger 7 associated protein 1)
- NABP1 (nucleic acid binding protein 1)
- RAD51B (RAD51 paralog B)
- CRY2 (cryptochrome circadian regulator 2)
- POLA1 (DNA polymerase alpha 1, catalytic subunit)
- SAMHD1 (SAM and HD domain containing deoxynucleoside triphosphate triphosphohydrolase 1)
- MAPT (microtubule associated protein tau)
- SHOC1 (shortage in chiasmata 1)
- SETMAR (SET and mariner transposase domain methyltransferase)
- SPRTN (SprT-like N-terminal domain)
- RTF1 (RTF1 homolog, Paf1/RNA polymerase II complex component)
- RPA2 (replication protein A2)
- IGHM (immunoglobulin heavy constant mu)
- MCM9 (minichromosome maintenance 9 homologous recombination repair factor)
- RECQL (RecQ like helicase)
- FUBP1 (far upstream element binding protein 1)
- RPA4 (replication protein A4)
- MEIOB (meiosis specific with OB-fold)
- PARK7 (Parkinsonism associated deglycase)
- RPA3 (replication protein A3)
- RAD51AP1 (RAD51 associated protein 1)
- MCM7 (minichromosome maintenance complex component 7)
- CDC45 (cell division cycle 45)
- RAD23B (RAD23 nucleotide excision repair protein B)

Gene set: single-stranded DNA binding
Interacting selectively and non-covalently with single-stranded DNA. (Gene Ontology, GO_0003697)
Link: http://amigo.geneontology.org/amigo/term/GO:0003697
